Gene list: synaptic signaling
Species: Homo sapiens
Database: Harmonizome dataset GO Biological Process Annotations 2025
Link: http://amigo.geneontology.org/amigo/term/GO:0099536
Set type: biological process
Association: gene-biological process associations from curated gene annotations
Measurement: association by literature curation

Genes (11):
- DMD (dystrophin)
- DRP2 (dystrophin related protein 2)
- DTNA (dystrobrevin alpha)
- DTNB (dystrobrevin beta)
- DYTN (dystrotelin)
- GRID1 (glutamate ionotropic receptor delta type subunit 1)
- GRID2 (glutamate ionotropic receptor delta type subunit 2)
- GRM1 (glutamate metabotropic receptor 1)
- KCMF1 (potassium channel modulatory factor 1)
- RAB3GAP2 (RAB3 GTPase activating non-catalytic protein subunit 2)
- UTRN (utrophin)
